Organism: Xenopus laevis
Source: Gene Ontology annotations
Aspect: biological process
Evidence codes: IEA electronic annotation

Genes annotated directly: acts upstream of or within, IEA (9):
- prox1.L (prospero homeobox 1 L homeolog)
- plxna1.S (plexin A1 S homeolog)
- sall4.L (spalt-like transcription factor 4 L homeolog)
- sall1.S (spalt-like transcription factor 1 S homeolog)
- shh.L (sonic hedgehog L homeolog)
- sall1.L (spalt-like transcription factor 1 L homeolog)
- shh.S (sonic hedgehog S homeolog)
- plxna2.L (plexin A2 L homeolog)
- plxna2.S (plexin A2 S homeolog)

Further genes annotated to more specific terms (102):
- wnt4.L (Wnt family member 4 L homeolog)
- phactr4.L (phosphatase and actin regulator 4 L homeolog)
- gdnf.L (glial cell derived neurotrophic factor L homeolog)
- ube2d4.L (ubiquitin conjugating enzyme E2 D4 L homeolog)
- dkk1.L (dickkopf WNT signaling pathway inhibitor 1 L homeolog)
- clk1.L (CDC like kinase 1 L homeolog)
- lrp2.L (LDL receptor related protein 2 L homeolog)
- sox17b.S (SRY (sex determining region Y)-box 17 beta, gene 1 S homeolog)
- nav2.L (neuron navigator 2 L homeolog)
- pou5f3.3.L (POU class 5 homeobox 3, gene 3 L homeolog)
- rab11a.L (RAB11A, member RAS oncogene family L homeolog)
- fzd8.L (frizzled class receptor 8 L homeolog)
- e2f7.S (E2F transcription factor 7 S homeolog)
- srf.L (serum response factor L homeolog)
- wnt11b.L (wingless-type MMTV integration site family, member 11B L homeolog)
- id2.S (inhibitor of DNA binding 2 S homeolog)
- sfrp5.L (secreted frizzled-related protein 5 L homeolog)
- rfx2.S (regulatory factor X2 S homeolog)
- nr6a1.S (nuclear receptor subfamily 6 group A member 1 S homeolog)
- aplnr.S (apelin receptor S homeolog)
- pdzk1ip1.S (pdzk1 interacting protein 1 S homeolog)
- smarca5.S (SNF2 related chromatin remodeling ATPase 5 S homeolog)
- foxf1.L (forkhead box F1 L homeolog)
- rbpms2.S (RNA binding protein with multiple splicing 2 S homeolog)
- XB5871033.L (provisional ortholog of core 1 synthase, glycoprotein-N-acetylgalactosamine 3-beta-galactosyltransferase 1 L homeolog)
- nckap1.L (NCK-associated protein 1 L homeolog)
- rdd3.L (riddle 3 L homeolog)
- hey1.S (hes related family bHLH transcription factor with YRPW motif 1 S homeolog)
- fgf9.S (fibroblast growth factor 9 S homeolog)
- XB5871033.S (provisional ortholog of core 1 synthase, glycoprotein-N-acetylgalactosamine 3-beta-galactosyltransferase 1 S homeolog)
- dll3.L (delta like canonical Notch ligand 3 L homeolog)
- pax8.L (paired box 8 L homeolog)
- zfp36l2.L (ZFP36 ring finger protein-like 2 L homeolog)
- irx3.L (iroquois homeobox 3 L homeolog)
- foxb1.S (forkhead box B1 S homeolog)
- hes4.L (hes family bHLH transcription factor 4 L homeolog)
- bmpr2.S (bone morphogenetic protein receptor type II S homeolog)
- efnb2.L (ephrin B2 L homeolog)
- sox17a.S (SRY-box alpha 17 S homeolog)
- e2f8.L (E2F transcription factor 8 L homeolog)
- srf.S (serum response factor S homeolog)
- foxn4.S (forkhead box N4 S homeolog)
- wt1.S (WT1 transcription factor S homeolog)
- grem1.L (gremlin 1, DAN family BMP antagonist L homeolog)
- ern1.L (endoplasmic reticulum to nucleus signaling 1 L homeolog)
- has2.S (hyaluronan synthase 2 S homeolog)
- lmx1b.S (LIM homeobox transcription factor 1, beta, gene 1 S homeolog)
- efnb2.S (ephrin B2 S homeolog)
- fzd4.S (frizzled class receptor 4 S homeolog)
- pou5f3.2.L (POU class 5 homeobox 3, gene 2 L homeolog)
- jag1.L (jagged 1 L homeolog)
- ackr3.L (atypical chemokine receptor 3 L homeolog)
- jmjd6.S (jumonji domain containing 6 S homeolog)
- c1galt1.L (core 1 synthase, glycoprotein-N-acetylgalactosamine 3-beta-galactosyltransferase 1 L homeolog)
- phactr4.S (phosphatase and actin regulator 4 S homeolog)
- setdb2.S (SET domain bifurcated 2 S homeolog)
- id2.L (inhibitor of DNA binding 2 L homeolog)
- hes7.L (hairy and enhancer of split 7, gene 1 L homeolog)
- hspg2.L (heparan sulfate proteoglycan 2 L homeolog)
- gipc1.L (GIPC PDZ domain containing family member 1 L homeolog)
- invs.L (inversin L homeolog)
- foxf1.S (forkhead box F1 S homeolog)
- vangl2.L (VANGL planar cell polarity protein 2 L homeolog)
- bmp4.L (bone morphogenetic protein 4 L homeolog)
- tshz1.L (teashirt zinc finger homeobox 1 L homeolog)
- jmjd6.L (jumonji domain containing 6 L homeolog)
- irx1.L (iroquois homeobox 1 L homeolog)
- tcf21.L (transcription factor 21 L homeolog)
- e2f7.L (E2F transcription factor 7 L homeolog)
- bmp4.S (bone morphogenetic protein 4 S homeolog)
- sox9.L (SRY-box 9 L homeolog)
- mcrs1.L (microspherule protein 1 L homeolog)
- sobp.L (sine oculis binding protein homolog L homeolog)
- zic1.S (Zic family zinc finger 1 S homeolog)
- sdc4.L (syndecan 4 L homeolog)
- nrp2.L (neuropilin 2 L homeolog)
- fgf1.L (fibroblast growth factor 1 L homeolog)
- dnm2.L (dynamin 2 L homeolog)
- loxl2.L (lysyl oxidase like 2 L homeolog)
- tfap2b.L (transcription factor AP-2 beta L homeolog)
- mak.L (male germ cell associated kinase L homeolog)
- nrp2.S (neuropilin 2 S homeolog)
- six1.L (SIX homeobox 1 L homeolog)
- foxi1.L (forkhead box I1 L homeolog)
- adam11.L (ADAM metallopeptidase domain 11 L homeolog)
- bag6.L (BAG cochaperone 6 L homeolog)
- mecom.S (MDS1 and EVI1 complex locus S homeolog)
- irx1.S (iroquois homeobox 1 S homeolog)
- sox17a.L (SRY-box 17 alpha L homeolog)
- ackr3.S (atypical chemokine receptor 3 S homeolog)
- otx2.S (orthodenticle homeobox 2 S homeolog)
- bag6.S (BAG cochaperone 6 S homeolog)
- wnt6.S (Wnt family member 6 S homeolog)
- hes4.S (hes family bHLH transcription factor 4 S homeolog)
- sox9.S (SRY-box 9 S homeolog)
- c1galt1.S (core 1 synthase, glycoprotein-N-acetylgalactosamine 3-beta-galactosyltransferase 1 S homeolog)
- dvl2.L (dishevelled segment polarity protein 2 L homeolog)
- nrp1.L (neuropilin 1 L homeolog)
- sdc4.S (syndecan 4 S homeolog)
- aplnr.L (apelin receptor L homeolog)
- lhx1.L (LIM homeobox 1 L homeolog)
- hhex.L (hematopoietically expressed homeobox L homeolog)

GO term: tube development
The process whose specific outcome is the progression of a tube over time, from its initial formation to a mature structure. Epithelial and endothelial tubes transport gases, liquids and cells from one site to another and form the basic structure of many organs and tissues including lung and trachea, kidney, the mammary gland, the vascular system and the gastrointestinal and urinary-genital tracts.
Identifier: GO:0035295
Parent terms: is a anatomical structure development; part of multicellular organism development
Child terms with annotated genes: neural tube development (27); respiratory tube development (5); embryonic heart tube development (4); tube morphogenesis (77); digestive tract development (19); paramesonephric duct development (1); renal tubule development (19); otic vesicle development (6); collecting duct development (1); mesonephric tubule development (4); metanephric tubule development (1); nephric duct development (3)
